# serotonin-gated monoatomic cation channel activity

Organism: Xenopus tropicalis
Source: Gene Ontology annotations
Aspect: molecular function
Evidence codes: IBA biological aspect of ancestor

Enables the transmembrane transfer of a cation by a channel that opens when serotonin has been bound by the channel complex or one of its constituent parts.

Genes annotated directly: enables, IBA (5):
- htr3a (5-hydroxytryptamine (serotonin) receptor 3A, ionotropic)
- htr3b (5-hydroxytryptamine (serotonin) receptor 3B, ionotropic)
- LOC100494266
- LOC101731452 (5-hydroxytryptamine receptor 3A)
- LOC116410385

Identifier: GO:0022850
Synonyms: serotonin-activated cation-selective channel activity; serotonin-gated monoatomic cation-selective channel activity
Parent terms: is a transmitter-gated monoatomic ion channel activity; is a ligand-gated monoatomic cation channel activity; is a serotonin receptor activity
